Organism: Homo sapiens
Source: Enrichr library BioPlex 2017
Set type: proteins that physically interact with the named protein or belong to its complex
Resource: http://bioplex.hms.harvard.edu/

Genes (13):
- BROX (BRO1 domain and CAAX motif containing)
- CHMP5 (charged multivesicular body protein 5)
- GPX7 (glutathione peroxidase 7)
- HEY2 (hes related family bHLH transcription factor with YRPW motif 2)
- HMGN2 (high mobility group nucleosomal binding domain 2)
- IST1 (IST1 factor associated with ESCRT-III)
- LHX4 (LIM homeobox 4)
- MECP2 (methyl-CpG binding protein 2)
- MEOX1 (mesenchyme homeobox 1)
- SIX2 (SIX homeobox 2)
- STAMBP (STAM binding protein)
- VSX2 (visual system homeobox 2)
- ZNF524 (zinc finger protein 524)

Set: CHMP1A
